# metaphase/anaphase transition of mitotic cell cycle (GO:0007091)

Organism: Drosophila melanogaster
Source: FlyEnrichr library GO Biological Process GeneRIF Predicted zscore
Set type: genes predicted for the term from their co-expression with genes already linked to it

Genes (40):
Sse, Apc2, pea, asun, Caf1-55, ebi, HDAC1, CoRest, Cul1, csul, Kdm4A, Hel25E, Hpf1, His2Av, Pbp49, asl, pch2, pont, sub, Spc25, FLASH, aurB, Ran, Su(var)205, Bub3,
YL-1, dup, polybromo, polo, dUTPase, SuUR, Snr1, MRG15, cav, Ote, Cdk1, Art1, dnk, Mcm10, Cdc6
